Transcription factor: ETV6 (ETS variant transcription factor 6)
Species: Homo sapiens
Database: ChEA3 tissue library, brain
Content: genes co-expressed with the factor in samples of this tissue

Co-expressed genes (300):
RP11-690C23.5, FADS2B, RP13-177J6.4, RP11-299J3.6, CTD-2049O17.1, BEND3P2, CTD-2218G20.1, OR4K5, ACOD1, GIP, AP002884.2, FAAH2, GOLT1A, ANKDD1B, AC007347.1, RP11-347H15.3, OR6F1, NT5DC3, AP001052.1, BNIP1, AC006160.8, RP11-524L6.4, OR52A1, CCDC70, RP11-430G17.1,
VIRMA, BIRC8, ERICH2, RPL5P21, BTNL3, SIRPB3P, RP11-159F24.2, AF038458.4, AMTN, Z84721.4, FCN2, RP11-275A14.1, RP11-626A5.2, FBXW12, ZNF702P, DCP1A, OR7C2, RP11-12A20.12, THYN1, LDHB, RNFT1, RP11-174N3.4, PPP2R5C, EIF2S1, GNAT2,
RP11-172C16.4, SAMD7, ARID2, SLC26A6, RP11-798G7.4, PSMA2, RP11-515E23.1, SLC25A6P2, SART3, SPDYE6, DPPA3, ANGPT2, RP11-12A20.11, RPA2P3, RP11-529A4.4, LANCL3, SNCAIP, PSMB5, LCT, RC3H2, MBL1P, THUMPD3P1, RP5-1092L12.2, XX-CR54.1, RP1-315G1.1,
C4BPB, TMC2, SLC25A5P3, DCUN1D1, RP11-995C19.2, IDH1, RP11-63A23.2, C10orf71, RP11-244E17.1, VN1R108P, MTMR4, LGALS7B, RP1-179N16.3, TCF23, PEX2, LDHA, KCNE1, AC008072.1, AIMP2, POTEC, NIPSNAP3A, TBC1D3F, ISG20, GIMAP1, SLX4IP,
CFTR, CNOT9, SYCE2, KRT8P25, ZFP62, OSER1, MRPL33, AC004824.1, AC004824.2, SMC3, S100PBP, MRPL42, TTC39C, SPG21, OR7D4, CD300LD, BZW1, GDF5-AS1, GADL1, CTCFL, SLC30A7, RHOJ, TBC1D3P2, WFDC13, NHSL1,
KIR3DX1, ACTBP1, CUL1P1, FBXO38, RP4-633H17.2, DYNAP, KRTAP9-2, OR4C3, FMO5, IGKV2OR2-8, IGKV2OR2-2, RBM22P12, CEP95, RP11-231C14.8, DTNBP1, BLZF1, OCLN, AC073135.4, PLA2G2E, OR7A1P, KCTD9P6, EIF3IP1, RPS29P26, RP1-72A23.3, KCP,
STX8, NXNL2, SARDH, IGLV8OR8-1, RPSAP54, RDH16, MARCHF11, SFTPB, XXBAC-BPG541D20.6, MAPK1IP1L, XXBAC-BCX360G3.2, XXBAC-BPG554J19.2, RP11-331N16.1, CH17-248H7.2, RP11-1137G4.4, LAX1, OR52E8, ACTR3C, PSMB3, ATP5F1C, RP11-126M14.1, ZNF701, ZFYVE9P2, BAZ2B, RAD1,
RP11-153M7.3, GGT6, ZNF22, RP4-590F24.1, RAG2, ACSM2A, ACTBP9, VSIG10, NME6, CHMP1B2P, NDUFAF6, NPAP1P3, TAC4, MCC, RP11-335E14.1, ZNF875, IGBP1P5, AC009237.17, AC009238.7, OR52P1, AC073055.2, OR8K4P, RP11-498E11.2, ZNF286A, GSTT2,
TMEM106A, C1orf56, UBLCP1, DNAJA2, BLOC1S3, N4BP2L2, LDHAL6CP, CCZ1, ETNK1, PGM3, CHP1, PARP15, PDE6A, EEF1A1P20, MAP1B, CDH26, ZNF660, SPZ1, RIN2, BMP3, RP1-13D10.5, IFTAP, DUOX2, PDHB, CTC-554D6.1,
ADH4, PRELID3BP7, HNRNPCL1, ARCN1, MCOLN2, CD180, TOR1AIP2, P3H2, ACTBP2, SLC16A4, ITK, SLC30A2, GSTT2B, KCNK5, NBPF20, CTD-3035D6.1, ANAPC15, SRSF6, COX7B, ADGRE4P, PSMA4, RPL21P10, ZC3HC1, STK4, ZMYND10,
VWA7, PTEN, RP13-198D9.4, GALR1, SLC30A4, RP4-669P10.19, SLC5A1, IAH1, STMND1, INSL6, EXOC3L2, NUP54, KRT18P2, REDIC1, PRAP1, PDE9A, MDM4, GOLGA8H, CD27, AC090154.1, MAT1A, LEMD1, POU2F3, RPL19P18, GJD4,
NECTIN4, SHLD2P3, TCAF2, YIPF6, CSNK1A1, HCAR1, GAPDHP33, ANKRD36BP1, SHISAL2A, DCDC2C, SINHCAF, AC009977.1, TMEM33, RPL7P25, SLC47A1, HACD3, STMN1, ANAPC13, SKIL, RPL7P2, ZNF577, AKR1D1P1, POGLUT1, ATP5PBP6, MARCKSL1P2
